Gene list: GOBP_NEGATIVE_REGULATION_OF_MICROTUBULE_DEPOLYMERIZATION
Species: Homo sapiens
Database: MSigDB 2026.2.Hs, GO biological process
Description: negative regulation of microtubule depolymerization
Exact source: GO:0007026

Members (25):
HDGFL3, STMN2, MID1IP1, APC2, TAOK1, ARHGEF2, TTBK2, CLASP2, TRIM54, FGF13, GAS2L1, ATXN7, HDAC6, APC, BMERB1, KATNB1, MAP1B, CKAP2, NAV3, CLASP1, SPEF1, CIB1, CAMSAP2, TPX2, GAS2L2
